Organism: Rattus norvegicus
Source: Rat Genome Database, Mammalian Phenotype annotations

Genes whose perturbation gives this phenotype (1):
- Themis (thymocyte selection associated): PMID:22275874

Phenotype: decreased small intestine length
reduced length of the portion of the digestive tube between the stomach and the cecum, consisting of the duodenum, ileum and jejunum
Identifier: MP:0013958
Synonyms: reduced small intestine length; short small intestine
Parent terms: is a decreased intestine length; is a abnormal small intestine length
